Organism: Caenorhabditis elegans
Source: Alliance of Genome Resources curated wild-type expression

Genes expressed here (2):
- egl-18 (Putative transcription factor egl-18): (Nematoda Life Stage, in situ reporter) PMID:11532911
- elt-6 (Transcription factor elt-6): (Nematoda Life Stage, in situ reporter) PMID:11532911

Structure: ABalpppappp
embryonic cell
Identifier: WBbt:0006623
Parent terms: is a embryonic cell
